Aminoacyl-tRNA biosynthesis
Homo sapiens, miEAA, miRPathDB KEGG mature

microRNAs (6):
- hsa-miR-323b-3p
- hsa-miR-484
- hsa-miR-331-3p
- hsa-miR-155-5p
- hsa-miR-16-5p
- hsa-miR-6740-5p
